Gene-disease associations from all sources, text mining included, DisGeNET
Organism: Homo sapiens

ATRIAL STANDSTILL 1: GJA5, SCN5A
ATRIAL STANDSTILL 1, DIGENIC: SCN5A
ATRIAL STANDSTILL 2: NPPA, CLCN6
ATRIOVENTRICULAR SEPTAL DEFECT 3: GJA1
ATRIOVENTRICULAR SEPTAL DEFECT 4: GATA4
ATRIOVENTRICULAR SEPTAL DEFECT 5: GATA6
ATRIOVENTRICULAR SEPTAL DEFECT, SUSCEPTIBILITY TO, 2: CRELD1
ATTENTION DEFICIT-HYPERACTIVITY DISORDER, SUSCEPTIBILITY TO, 7: TPH2
ATYPICAL MYCOBACTERIOSIS, FAMILIAL, X-LINKED 1 (disorder): IKBKG, ADAM17
AU-KLINE SYNDROME: HNRNPK
AUDITORY NEUROPATHY AND OPTIC ATROPHY: FDXR
AUDITORY NEUROPATHY, AUTOSOMAL DOMINANT, 1: DIAPH3, PCDH9
AURICULOCONDYLAR SYNDROME 2: PLCB4
AURICULOCONDYLAR SYNDROME 3: EDN1
AUTISM, SEVERE: MAOA, ADNP
AUTISM, SUSCEPTIBILITY TO, 14A: SH2B1
AUTISM, SUSCEPTIBILITY TO, 16: SLC9A9
AUTISM, SUSCEPTIBILITY TO, 17: SHANK2
AUTISM, SUSCEPTIBILITY TO, 18: CHD8
AUTISM, SUSCEPTIBILITY TO, X-LINKED 4: PTCHD1
AUTISM, SUSCEPTIBILITY TO, X-LINKED 5: RPL10
AUTISM, SUSCEPTIBILITY TO, X-LINKED 6: TMLHE, TMLHE-AS1
AUTISM, X-LINKED, SUSCEPTIBILITY TO, 1 (finding): NLGN3
AUTISM, X-LINKED, SUSCEPTIBILITY TO, 2 (finding): NLGN4X
AUTISM, X-LINKED, SUSCEPTIBILITY TO, 3 (finding): MECP2
AUTOIMMUNE DISEASE, MULTISYSTEM, WITH FACIAL DYSMORPHISM: ITCH
AUTOIMMUNE DISEASE, SUSCEPTIBILITY TO, 1: FOXD3
AUTOIMMUNE INTERSTITIAL LUNG, JOINT, AND KIDNEY DISEASE: COPA
AUTOIMMUNE LYMPHOPROLIFERATIVE SYNDROME, TYPE III: PRKCD
AUTOIMMUNE POLYENDOCRINOPATHY SYNDROME, TYPE I, WITH REVERSIBLE METAPHYSEAL DYSPLASIA: AIRE
AUTOIMMUNE THYROID DISEASE, SUSCEPTIBILITY TO, 3 (finding): TG
AUTOINFLAMMATION WITH ARTHRITIS AND DYSKERATOSIS: NLRP1, NLRC4, NLRP12
AUTOINFLAMMATION WITH INFANTILE ENTEROCOLITIS: NLRC4, IL18
AUTOINFLAMMATION, ANTIBODY DEFICIENCY, AND IMMUNE DYSREGULATION, PLCG2-ASSOCIATED: PLCG2
AUTOINFLAMMATORY SYNDROME, FAMILIAL, BEHCET-LIKE: TNFAIP3, IL36RN
AUTONOMIC NERVOUS SYSTEM DYSFUNCTION: DRD4
AV Block Second Degree by ECG Finding: CACNA1D, CACNA1S, GABRA3, KCNJ18
AVASCULAR NECROSIS OF FEMORAL HEAD, PRIMARY, 1: COL2A1, TRPV4
AVASCULAR NECROSIS OF FEMORAL HEAD, PRIMARY, 2: TRPV4, COL2A1
AXENFELD-RIEGER SYNDROME, TYPE 3: FOXC1, COL4A1, BMP4
